# Chondromatosis, Synovial

Organism: Homo sapiens
Source: DisGeNET, all sources
Class: Neoplastic Process

Score below 0.1, mostly text-mined (18):
ACVR2A, FN1, FOS, FOSB, GLI1, GLI3, GRM1, H3-3A, H3-3B, IGF1, KMT2A, PTCH1, TGFB3, TNF, VEGFA, USP6, BCOR, DERL1

UMLS: C0008476
